Organism: Candida tropicalis MYA-3404
Source: Gene Ontology annotations
Aspect: molecular function
Evidence codes: IEA electronic annotation

Genes annotated directly (1):
- GNA1: enables, IEA

GO term: glucosamine 6-phosphate N-acetyltransferase activity
Catalysis of the reaction: D-glucosamine 6-phosphate + acetyl-CoA = N-acetyl-D-glucosamine 6-phosphate + CoA + H+.
Identifier: GO:0004343
Synonyms: glucosamine-phosphate N-acetyltransferase activity
Parent terms: is a N-acetyltransferase activity
